positive regulation of D-glucose import across plasma membrane
Canis lupus familiaris, Gene Ontology annotations

Any process that activates or increases the frequency, rate or extent of the import of the hexose monosaccharide glucose into a cell.

Identifier: GO:0046326
Synonyms: positive regulation of glucose import; positive regulation of glucose uptake; up regulation of glucose import; up-regulation of glucose import; upregulation of glucose import
Parent terms: is a positive regulation of D-glucose transmembrane transport; is a regulation of D-glucose import across plasma membrane
Regulates: positively regulates D-glucose import across plasma membrane
Aspect: biological process
Evidence codes: IBA biological aspect of ancestor; IEA electronic annotation; ISS sequence or structural similarity

Genes annotated directly (3):
- ERFE (erythroferrone): involved in, IBA; IEA
- IGF1 (insulin like growth factor 1): involved in, ISS
- PTH (parathyroid hormone): involved in, ISS

Genes annotated directly: involved in, IEA (14):
- APPL1 (adaptor protein, phosphotyrosine interacting with PH domain and leucine zipper 1)
- C1QTNF12 (C1q and TNF related 12)
- CAPN10 (calpain 10)
- CLTCL1 (clathrin heavy chain like 1)
- FGF19 (fibroblast growth factor 19)
- FGF21 (fibroblast growth factor 21)
- INS (insulin)
- IRS1 (insulin receptor substrate 1)
- IRS2 (insulin receptor substrate 2)
- NFE2L2 (NFE2 like bZIP transcription factor 2)
- OCLN (occludin)
- OPN3 (opsin 3)
- POU4F2 (POU class 4 homeobox 2)
- PRKCI (protein kinase C iota)
